right lung rudiment epithelium
Mus musculus, Alliance of Genome Resources curated wild-type expression

Identifier: EMAPA:16735
Parent terms: is a right lung epithelium; is a lung rudiment epithelium; part of right lung rudiment
Aspect: anatomical structure

Genes expressed here (8):
- Cldn6 (claudin 6): (TS19, RNA in situ) PMID:18213590
- Col18a1 (collagen, type XVIII, alpha 1): (TS19, RNA in situ) PMID:11290296; (TS17, RNA in situ) PMID:11290296; 1 more
- Cyp26a1 (cytochrome P450, family 26, subfamily a, polypeptide 1): (TS17, RNA in situ) PMID:10862743; (TS19, RNA in situ) PMID:10862743
- Epha4 (Eph receptor A4): (TS19, RNA in situ) PMID:12617806
- Foxa2 (forkhead box A2): (TS19, RNA in situ) PMID:11493558
- Irx2 (Iroquois homeobox 2): (TS17, RNA in situ) PMID:11520674
- Shh (sonic hedgehog signaling molecule): (TS19, RNA in situ) PMID:11493558
- Spry2 (sprouty RTK signaling antagonist 2): (TS18, RNA in situ) PMID:11287183; (TS16, RNA in situ) PMID:11287183
